negative regulation of multicellular organismal process (GO:0051241)
Danio rerio, FishEnrichr library GO Biological Process 2018

Set type: genes annotated to a Gene Ontology biological process

Genes (23):
aida sppl2b hhip cct3 tpbg1b llgl2 cisha rspo3 spx atp2a1 ptch2 crx loxl2b gpr65 ptch1 hif1an igfbp2a loxl2a ccdc136b jupa tcf7l1a crhbp tm4sf4
